Organism: Homo sapiens
Source: DSigDB
Evidence: PubChem bioassay activity

Targets (11):
- ESR1 (estrogen receptor 1): Potency 2.6832 uM; Ratio Potency (uM) 3.51016 uM
- STAT1 (signal transducer and activator of transcription 1)
- SMN2 (survival of motor neuron 2, centromeric): Potency 10.0 uM
- MDM2 (MDM2 proto-oncogene)
- NR1H4 (nuclear receptor subfamily 1 group H member 4)
- MDM4 (MDM4 regulator of p53)
- PPARD (peroxisome proliferator activated receptor delta)
- JAK2 (Janus kinase 2)
- AR (androgen receptor): Potency 5.3538 uM
- TDP1 (tyrosyl-DNA phosphodiesterase 1): Potency 10.5931 uM
- PPARG (peroxisome proliferator activated receptor gamma): Potency 0.8412 uM

Compound: AZARIBINE
